Gene set: GO:0000805
Species: Homo sapiens
Database: Enrichr library Jensen COMPARTMENTS
Set type: proteins located in a subcellular compartment
Resource: http://compartments.jensenlab.org/

Genes (312):
ANOS1, MED12, WDR45, HSFY1, USP9X, PHKG1, DAZ1, DLG3, H4C11, CDX4, MSL3, TSIX, MFAP4, ECEL1, H4C14, FSCN1, NXF3, TNMD, RPS4X, FRMD7, ZNF711, TAF1, UBL4A, PRR20E, ELP4,
RP5-964N17, GPR34, H4C1, NEXMIF, KANSL3, ST14, POU5F1, KDM5C, SMPX, COL4A5, H2AB1, MAOB, ZDHHC15, NRCAM, DUSP4, SATB2, EIF2S3, CACNA1F, DAZ4, VAMP7, DOCK11, CDY2B, IL2RG, CTAG2, OCM2,
CDY2A, GABBR2, GLA, TNXB, SLC24A1, PTER, ALAS2, WNT3, TSPY10, PHF8, PRR20A, NR1I2, SLC6A8, SHROOM2, DDX3Y, XIRP1, ARHGEF7, COL4A4, IL9R, OFD1, HSA-MIR-511-5P, NLGN3, ZDHHC9, H4C5, SLC25A6,
MCRS1, IL1RAPL1, HSA-MIR-378A-5P, JAML, PANK2, BLTP1, H2AC18, TGIF2LX, XG, BEX2, MAML3, PPIA, H4C6, SUMO3, NDUFB11, ZC3H7B, FSHB, CDKL5, SERPINA7, KLHDC2, STS, ADAMTS19, NDP, GRM8, SLC16A2,
OCRL, HTR2C, RP2, OCM, NLGN4X, RLIM, ZNF81, TBL1Y, HSD17B10, PIWIL4, EDA2R, MSL2, AVPR2, TAF9B, F9, ARSD, DUX4, TRPM6, SH2D1A, PAGE5, KLF8, ZFY, ZIC1, HLA-DRA, BCOR,
IQSEC2, HPRT1, PAX9, MAOA, PLS3, PAX1, CLDN16, HCCS, EBPL, COX7B, POLA1, SDF2, DMXL1, ARMCX5, MACROH2A1, CHML, CTCF, MMP20, CCNB3, SMCHD1, PHB2, ZNF41, ZNF611, IL1RAPL2, SLC5A5,
CDY1B, NANOG, TAFAZZIN, BEX1, COG6, TBL1X, AR, SLC9A6, RPGR, SLC41A2, MBTPS2, PRORP, F8A2, UBA1, PIWIL1, UPF3B, GABRA3, CSTF2T, ABCD1, H4C8, ARSF, GPRASP1, TMEM185A, VPS13A, RPS6KA6,
RIPPLY1, ASRGL1, ARX, KRT72, COL11A2, UBE2A, F8, DMD, GNAS, AFF2, GDI1, KLHL15, VCX, KRABD4, COL4A6, HLA-DRB5, THEM4, U2, CRYZL1, LAS1L, XIST, H4C2, SLC9A7, RS1, IRAG2,
VCX3A, RSPO1, DHCR7, DIAPH2, CDY1, SLC41A1, VCY1B, PORCN, IKBKG, FSIP1, PIGY, H4C12, RPS6KA3, KEL, H4C13, TSPAN7, HNRNPU, FMR1, OTC, APRT, AMELX, PIGT, HSFY2, PHKB, NXF2B,
AIFM1, SOX3, UBE2B, CNNM2, CDYL, NHS, HSA-MIR-222-3P, NDUFA1, KCNQ4, CDK16, EBP, SRY, MACROH2A2, H4C9, WAS, ZFX, GLUD2, PRKAG3, DUSP9, H4C16, POU3F4, USP9Y, CHST7, AMELY, CT47A2,
MORC4, WLS, PDHA1, CLDN2, PKD1P1, ARAF, H4C3, DDX3X, APPL1, HPSE, CSTF2, PQBP1, AGTR2, GGCT, ZNF674, GJB1, OPHN1, TMC1, DUX4L5, CYLC1, COL4A3, TBC1D25, PHKA1, CFP, DNASE1L1,
H2AB3, WNT7B, TRPM7, PIGA, VCY, KDM5D, LDOC1, NXF2, CPS1, CLIC1, PRKX, PGK1, RAB33A, MPP3, H4C15, TPH2, OAT, H4C4, MEST, PYGM, CLCN4, G6PD, ADI1, MECP2, SMC1A,
GGN, ACSL4, PEG3, ARHGEF6, LARS1, CNKSR2, SOX9, ARSL, AQP2, TRMT10C, H2AC20, TSPY1
